Organism: Homo sapiens
Source: ChEA3 tissue library, liver
Content: genes co-expressed with the factor in samples of this tissue

Co-expressed genes (300):
ATG4B, WASH2P, PTOV1, TAF1C, WDR6, GGA3, WASH6P, EGFL8, FAM193B, SRRT, AKAP8, CLASRP, CXXC1, TUBGCP6, SH2B1, MAPK8IP3, NPIPA1, PI4KAP2, SPG7, AKAP17A, TOP3B, ACAP3, GIGYF1, WDR27, PABPN1,
CLK2, ZNF692, SNRNP70, YJU2B, PPP1R12C, ABCA7, SMPD4, DMAP1, ANKZF1, SAFB, ZNF276, PRR14, CPSF1, INTS11, PRKRIP1, GGA1, KLHDC4, RGL3, FO538757.1, ANKS3, EME2, CENPT, CDK11A, SAFB2, RECQL5,
SKIC2, RHOT2, ARHGAP33, TEPSIN, TYK2, STK11, PABPC1L, DCAF15, HDAC10, TMEM259, CDK5RAP3, CNOT3, ATXN2L, PBX2, HOOK2, GAK, SFSWAP, AP1G2, TMEM94, RBM6, DHX34, NISCH, CSNK1D, CC2D1A, LEMD2,
ZNF335, SIN3B, BCAM, MUS81, GBA2, ZMYM3, NPIPB3, KMT5C, AC093838.4, CHKB-CPT1B, AGER, AHSA2P, LTB4R, LRCH4, WASH3P, ZACN, CEACAM19, ZNF76, SUGP2, CFAP410, TNPO2, ZBTB48, MOV10, FASTK, SUPT5H,
ZNF263, MAU2, ASXL1, GRIPAP1, DENND4B, CPT1B, AFG3L1P, ING5, CDAN1, REXO1, STK36, PCED1A, FBXL6, USP20, MAN2C1, NSUN5P1, RNF215, PLD2, PPIL2, PLA2G4B, HERC2P2, EDC4, PPP2R3B, ZNF513, E4F1,
AC138969.4, MBD1, MSH5-SAPCD1, DVL3, EPOR, UBQLN4, CAPN10, CCNL2, PI4KAP1, OTUD5, FHIP2B, PIDD1, CLK3, LZTR1, PRKCSH, TSC2, RBM10, EBF4, SLC29A2, PDCL3P4, SPOUT1, IRF3, PKDCC, PELP1, SRRM2,
MAGED4B, ZNF251, GPC3, MBD3, DAZAP1, DNAJB2, LUC7L, WASH7P, BRICD5, GSE1, ZMIZ2, PLXNB1, TRMT1, CDRT4, ANKRD23, TJAP1, MED24, MTHFSD, RP11-599B13.9, ABCD4, NPEPL1, KIF12, KRI1, AP000347.2, XAB2,
RP11-1212A22.4, KAT2A, LRRC45, BRD8, SUGP1, ZBTB17, DDX11, COG4, CRAMP1, CLSTN3, SGSM3, RANBP3, GOLGA8B, GPS1, CHTF18, BICRA, SOAT2, SLC26A11, MOGS, CENATAC, POFUT2, TCEAL5, CCDC154, MUTYH, CYTH2,
LY6G5B, PLCG1, MED25, VPS16, CHKA, MINK1, CACTIN, NXF1, DDX51, PAQR6, MEN1, SLC25A29, AP5Z1, PCSK4, AGAP6, ZNF767P, PLA2G6, ZSCAN18, OFD1, FBRS, CROCC, TBC1D10B, NFATC2IP, SMG5, ACIN1,
PACS2, NFRKB, INPP5E, CAMSAP3, MSTO1, TCF25, DPH7, TTLL4, CIRBP, ANO9, SLC12A9, ABCC10, MXD3, PRPF40B, ZNF783, CUL7, TTLL3, MSTO2P, KCND1, PILRB, CDK10, WDR59, NAP1L4P1, CRELD1, TELO2,
PRKD2, SGSM2, NARF, PTPN23, DHX38, TAFAZZIN, TSPYL2, IFFO1, RGL2, QRICH2, KHDC4, CAPN12, BRD2, PIGQ, KDM5C, RP11-206L10.2, ENGASE, AP3D1, ZC3H18, ZNF316, SUPT7L, FOXP4, LMBR1L, VN1R51P, MYL5,
LENG8, MAP2K7, METTL3, MIB2, HEXD, FBXL12, RP5-1187M17.10, POLRMT, SEMA4C, PLXNA3, COL27A1, CEMP1, IGF2BP2, WIZ, CLEC18A, PTP4A3, UCKL1, ANO8, ZBTB40, MYH3, BCORL1, FKBP8, RNF40, PNMA3, TBC1D3L

Transcription factor: AKAP8L (A-kinase anchoring protein 8 like)
